microRNA set: UBE2H
Species: Homo sapiens
Database: miEAA, miRTarBase mature

microRNAs (88):
- hsa-let-7e-5p
- hsa-miR-10a-3p
- hsa-miR-1184
- hsa-miR-1205
- hsa-miR-1297
- hsa-miR-1305
- hsa-miR-142-5p
- hsa-miR-155-5p
- hsa-miR-15a-5p
- hsa-miR-15b-5p
- hsa-miR-16-5p
- hsa-miR-17-3p
- hsa-miR-1915-5p
- hsa-miR-195-5p
- hsa-miR-216b-3p
- hsa-miR-218-5p
- hsa-miR-2278
- hsa-miR-26a-5p
- hsa-miR-26b-5p
- hsa-miR-302c-5p
- hsa-miR-30a-5p
- hsa-miR-3143
- hsa-miR-3158-5p
- hsa-miR-329-3p
- hsa-miR-335-5p
- hsa-miR-338-5p
- hsa-miR-342-3p
- hsa-miR-362-3p
- hsa-miR-377-3p
- hsa-miR-3941
- hsa-miR-3977
- hsa-miR-424-5p
- hsa-miR-4465
- hsa-miR-449b-3p
- hsa-miR-451a
- hsa-miR-4639-3p
- hsa-miR-4643
- hsa-miR-4668-5p
- hsa-miR-4691-3p
- hsa-miR-4789-3p
- hsa-miR-4803
- hsa-miR-497-5p
- hsa-miR-498-5p
- hsa-miR-501-3p
- hsa-miR-548a-5p
- hsa-miR-548ab
- hsa-miR-548ad-5p
- hsa-miR-548ae-5p
- hsa-miR-548ak
- hsa-miR-548am-5p
- hsa-miR-548ap-5p
- hsa-miR-548aq-5p
- hsa-miR-548ar-5p
- hsa-miR-548as-5p
- hsa-miR-548au-5p
- hsa-miR-548av-5p
- hsa-miR-548ay-5p
- hsa-miR-548b-5p
- hsa-miR-548bb-5p
- hsa-miR-548c-5p
- hsa-miR-548d-5p
- hsa-miR-548h-5p
- hsa-miR-548i
- hsa-miR-548j-5p
- hsa-miR-548k
- hsa-miR-548l
- hsa-miR-548o-5p
- hsa-miR-548w
- hsa-miR-548y
- hsa-miR-5584-5p
- hsa-miR-559
- hsa-miR-5590-3p
- hsa-miR-5697
- hsa-miR-603
- hsa-miR-627-3p
- hsa-miR-6728-3p
- hsa-miR-6817-3p
- hsa-miR-6838-5p
- hsa-miR-6844
- hsa-miR-6873-3p
- hsa-miR-6885-3p
- hsa-miR-7110-3p
- hsa-miR-7156-3p
- hsa-miR-8054
- hsa-miR-8064
- hsa-miR-8485
- hsa-miR-922
- hsa-miR-92a-3p
